HHLA1
Homo sapiens, miEAA, miRTarBase mature

microRNAs (12):
- hsa-miR-548f-3p
- hsa-miR-1183
- hsa-miR-548e-3p
- hsa-miR-548ar-3p
- hsa-miR-943
- hsa-miR-548az-3p
- hsa-miR-193a-3p
- hsa-miR-548a-3p
- hsa-miR-8069
- hsa-miR-193b-3p
- hsa-miR-8075
- hsa-miR-874-5p
